protein histidine kinase activity
Homo sapiens, Gene Ontology annotations

Catalysis of the reaction: ATP + protein L-histidine = ADP + protein phospho-L-histidine.

Identifier: GO:0004673
Synonyms: histidine kinase activity; protein-histidine kinase activity
Parent terms: is a protein kinase activity; is a phosphotransferase activity, nitrogenous group as acceptor
Aspect: molecular function
Evidence codes: EXP inferred from experiment; IDA direct assay; IEA electronic annotation; ISS sequence or structural similarity

Genes annotated directly (2):
- NME1 (NME/NM23 nucleoside diphosphate kinase 1): enables, EXP PMID:9038158; IEA; ISS
- NME2 (NME/NM23 nucleoside diphosphate kinase 2): enables, IDA PMID:17157250; EXP PMID:20946858; IEA
